Gene list: PMC3887921 F2
Species: Homo sapiens
Database: Enrichr library PFOCR Pathways 2023
Study: PMC3887921
Set type: genes read from a pathway figure of a published paper
Resource: https://pfocr.wikipathways.org/

Genes (9):
- MTOR (mechanistic target of rapamycin kinase)
- ATG13 (autophagy related 13)
- ATG101 (autophagy related 101)
- TSC2 (TSC complex subunit 2)
- UVRAG (UV radiation resistance associated)
- ULK1 (unc-51 like autophagy activating kinase 1)
- RHEB (Ras homolog, mTORC1 binding)
- AMBRA1 (autophagy and beclin 1 regulator 1)
- TSC1 (TSC complex subunit 1)
